regulation of antigen presentation and immune response (M5.0)
Homo sapiens, Blood transcription modules (Li and others, 2014)

Genes (81):
- RPS6KA1 (ribosomal protein S6 kinase A1)
- PTPN22 (protein tyrosine phosphatase non-receptor type 22)
- ITK (IL2 inducible T cell kinase)
- LILRB2 (leukocyte immunoglobulin like receptor B2)
- PAG1 (phosphoprotein membrane anchor with glycosphingolipid microdomains 1)
- HLA-DMA (major histocompatibility complex, class II, DM alpha)
- NCKAP1L (NCK associated protein 1 like)
- TLR2 (toll like receptor 2)
- INPP5D (inositol polyphosphate-5-phosphatase D)
- GRAP2 (GRB2 related adaptor protein 2)
- TLR4 (toll like receptor 4)
- CSK (C-terminal Src kinase)
- ZAP70 (zeta chain of T cell receptor associated protein kinase 70)
- PAK1 (p21 (RAC1) activated kinase 1)
- CLEC7A (C-type lectin domain containing 7A)
- PLCG1 (phospholipase C gamma 1)
- CD24 (CD24 molecule)
- CD3D (CD3 delta subunit of T-cell receptor complex)
- SLA2 (Src like adaptor 2)
- LAT2 (linker for activation of T cells family member 2)
- MYD88 (MYD88 innate immune signal transduction adaptor)
- MEF2A (myocyte enhancer factor 2A)
- FYN (FYN proto-oncogene, Src family tyrosine kinase)
- CD3G (CD3 gamma subunit of T-cell receptor complex)
- CD247 (CD247 molecule)
- UBASH3A (ubiquitin associated and SH3 domain containing A)
- BTLA (B and T lymphocyte associated)
- FCGR1BP (Fc gamma receptor Ib, pseudogene)
- DUSP6 (dual specificity phosphatase 6)
- KLRK1 (killer cell lectin like receptor K1)
- HLA-DPB1 (major histocompatibility complex, class II, DP beta 1)
- CD4 (CD4 molecule)
- PTPRC (protein tyrosine phosphatase receptor type C)
- MAP2K6 (mitogen-activated protein kinase kinase 6)
- JUN (Jun proto-oncogene, AP-1 transcription factor subunit)
- MAPK14 (mitogen-activated protein kinase 14)
- LCP2 (lymphocyte cytosolic protein 2)
- HLA-DOB (major histocompatibility complex, class II, DO beta)
- CARD11 (caspase recruitment domain family member 11)
- LYN (LYN proto-oncogene, Src family tyrosine kinase)
- FOS (Fos proto-oncogene, AP-1 transcription factor subunit)
- HLA-DPA1 (major histocompatibility complex, class II, DP alpha 1)
- VASP (vasodilator stimulated phosphoprotein)
- LCK (LCK proto-oncogene, Src family tyrosine kinase)
- CD19 (CD19 molecule)
- BTK (Bruton tyrosine kinase)
- TRAT1 (T cell receptor associated transmembrane adaptor 1)
- HLA-DMB (major histocompatibility complex, class II, DM beta)
- CD86 (CD86 molecule)
- TLR10 (toll like receptor 10)
- HLA-DOA (major histocompatibility complex, class II, DO alpha)
- TRBC1 (T cell receptor beta constant 1)
- TLR5 (toll like receptor 5)
- HLA-DQA1 (major histocompatibility complex, class II, DQ alpha 1)
- SYK (spleen associated tyrosine kinase)
- CCR7 (C-C motif chemokine receptor 7)
- LILRB1 (leukocyte immunoglobulin like receptor B1)
- TRAC (T cell receptor alpha constant)
- MNDA (myeloid cell nuclear differentiation antigen)
- TLR7 (toll like receptor 7)
- TLR1 (toll like receptor 1)
- MEF2C (myocyte enhancer factor 2C)
- THEMIS (thymocyte selection associated)
- NFKBIA (NFKB inhibitor alpha)
- PRKCQ (protein kinase C theta)
- HLA-DQB1 (major histocompatibility complex, class II, DQ beta 1)
- LIME1 (Lck interacting transmembrane adaptor 1)
- HCK (HCK proto-oncogene, Src family tyrosine kinase)
- CD3E (CD3 epsilon subunit of T-cell receptor complex)
- LY96 (lymphocyte antigen 96)
- FGR (FGR proto-oncogene, Src family tyrosine kinase)
- IRAK3 (interleukin 1 receptor associated kinase 3)
- PTPN6 (protein tyrosine phosphatase non-receptor type 6)
- TLR6 (toll like receptor 6)
- CHUK (component of inhibitor of nuclear factor kappa B kinase complex)
- HLA-DRB1 (major histocompatibility complex, class II, DR beta 1)
- FYB1 (FYN binding protein 1)
- CTLA4 (cytotoxic T-lymphocyte associated protein 4)
- CTSH (cathepsin H)
- FCER1G (Fc epsilon receptor Ig)
- HLA-DRA (major histocompatibility complex, class II, DR alpha)
